Myc (Myc proto-oncogene, bHLH transcription factor) (part 1 of 5)
Mus musculus, TFLink, small- and large-scale evidence

Targets (16708):
1110004F10Rik, 1500011B03Rik, 1600014C23Rik, 1700001K19Rik, 1700001O22Rik, 1700003F12Rik, 1700009N14Rik, 1700010I14Rik, 1700013D24Rik, 1700018B08Rik, 1700020L13Rik, 1700025C18Rik, 1700028K03Rik, 1700034E13Rik, 1700056E22Rik, 1700064H15Rik, 1700069L16Rik, 1700102P08Rik, 1700109H08Rik, 1700113H08Rik, 1810010H24Rik, 1810024B03Rik, 1810049J17Rik, 1810062G17Rik, 2010109A12Rik,
2010315B03Rik, 2200002D01Rik, 2200002J24Rik, 2210016L21Rik, 2210418O10Rik, 2310009B15Rik, 2310022A10Rik, 2310033P09Rik, 2310057M21Rik, 2310061I04Rik, 2410002F23Rik, 2510039O18Rik, 2610008E11Rik, 2610021A01Rik, 2610028H24Rik, 2610042L04Rik, 2610318N02Rik, 2700049A03Rik, 2810021J22Rik, 2810408A11Rik, 2900026A02Rik, 3110001I22Rik, 3110070M22Rik, 3110082J24Rik, 3300002I08Rik,
3425401B19Rik, 4833439L19Rik, 4921504E06Rik, 4921513I03Rik, 4930402K13Rik, 4930404H24Rik, 4930408O17Rik, 4930432M17Rik, 4930433I11Rik, 4930438A08Rik, 4930442H23Rik, 4930444P10Rik, 4930447C04Rik, 4930455H04Rik, 4930469K13Rik, 4930503B20Rik, 4930503L19Rik, 4930507D05Rik, 4930513O06Rik, 4930518I15Rik, 4930519G04Rik, 4930519P11Rik, 4930522L14Rik, 4930523C07Rik, 4930524J08Rik,
4930535I16Rik, 4930544D05Rik, 4930544G11Rik, 4930544L04Rik, 4930550C14Rik, 4930553M12Rik, 4930555F03Rik, 4930558K02Rik, 4930563M21Rik, 4930564D02Rik, 4930583I09Rik, 4930596D02Rik, 4931422A03Rik, 4931429L15Rik, 4933402D24Rik, 4933406P04Rik, 4933407L21Rik, 4933408J17Rik, 4933415A04Rik, 4933421I07Rik, 4933424G06Rik, 4933427D06Rik, 4933427D14Rik, 4933427I04Rik, 4933428G20Rik,
4933430I17Rik, 5530401A14Rik, 5730522E02Rik, 5730596B20Rik, 6030452D12Rik, 6030469F06Rik, 6030498E09Rik, 6330409D20Rik, 6430548M08Rik, 6430550D23Rik, 6820408C15Rik, 8030423J24Rik, 8030441M13Rik, 9030612E09Rik, 9130008F23Rik, 9130213A22Rik, 9130230L23Rik, 9230106D20Rik, 9230112D13Rik, 9330159F19Rik, 9430015G10Rik, 9430069I07Rik, 9430097D07Rik, 9530002B09Rik, 9530068E07Rik,
9630041A04Rik, 9930022D16Rik, 9930111J21Rik2, A030005K14Rik, A130051J06Rik, A130057D12Rik, A1bg, A1cf, A230052G05Rik, A2m, A330017A19Rik, A430033K04Rik, A4galt, A4gnt, A530016L24Rik, A530084C06Rik, A630001G21Rik, A630010A05Rik, A630023A22Rik, A630076J17Rik, A630095N17Rik, A730015C16Rik, A730049H05Rik, A730061H03Rik, A730071L15Rik,
A830005F24Rik, A830031A19Rik, A930002H24Rik, A930003A15Rik, A930004D18Rik, A930009A15Rik, A930033H14Rik, AA474408, AA986860, Aaas, Aacs, Aadac, Aadacl2fm1, Aadacl2fm3, Aadacl3, Aadat, Aagab, Aak1, Aamdc, Aamp, Aanat, Aar2, Aars1, Aars2, Aarsd1,
Aasdh, Aasdhppt, Aass, Aatf, Aatk, AB124611, Abat, Abca1, Abca12, Abca14, Abca17, Abca2, Abca3, Abca4, Abca5, Abca6, Abca7, Abca8a, Abca8b, Abca9, Abcb10, Abcb11, Abcb1a, Abcb1b, Abcb4,
Abcb6, Abcb7, Abcb8, Abcb9, Abcc1, Abcc10, Abcc12, Abcc2, Abcc3, Abcc4, Abcc5, Abcc6, Abcc8, Abcc9, Abcd1, Abcd2, Abcd3, Abcd4, Abce1, Abcf1, Abcf2, Abcf3, Abcg1, Abcg2, Abcg4,
Abcg5, Abcg8, Abhd10, Abhd11, Abhd12, Abhd13, Abhd14a, Abhd14b, Abhd15, Abhd16a, Abhd16b, Abhd17a, Abhd17b, Abhd17c, Abhd18, Abhd2, Abhd3, Abhd4, Abhd5, Abhd6, Abhd8, Abi1, Abi2, Abi3, Abi3bp,
Abitram, Abl1, Abl2, Ablim1, Ablim2, Ablim3, Abr, Abra, Abraxas1, Abraxas2, Abt1, Abtb1, Abtb2, Abtb3, Acaa1a, Acaa1b, Acaa2, Acaca, Acacb, Acad10, Acad11, Acad12, Acad8, Acad9, Acadl,
Acadm, Acads, Acadsb, Acadvl, Acap1, Acap2, Acap3, Acat1, Acat2, Acat3, Acbd3, Acbd4, Acbd5, Acbd6, Acbd7, Accs, Accsl, Acd, Ace, Ace2, Acer1, Acer2, Acer3, Ache, Acin1,
Ackr1, Ackr3, Ackr4, Ackr5, Acly, Acmsd, Acnat1, Acnat2, Aco1, Aco2, Acot1, Acot10, Acot11, Acot12, Acot13, Acot2, Acot3, Acot4, Acot5, Acot6, Acot7, Acot8, Acot9, Acox1, Acox2,
Acox3, Acp1, Acp2, Acp3, Acp5, Acp6, Acrbp, Acsbg1, Acsbg3, Acsf2, Acsf3, Acsl1, Acsl3, Acsl4, Acsl5, Acsl6, Acsm1, Acsm2, Acsm3, Acsm5, Acss1, Acss2, Acss3, Acta2, Actb,
Actc1, Actg1, Actg2, Actl10, Actl11, Actl6a, Actl6b, Actl7b, Actn1, Actn2, Actn3, Actn4, Actr10, Actr1a, Actr1b, Actr2, Actr3, Actr3b, Actr5, Actr6, Actr8, Actrt2, Actrt3, Acvr1, Acvr1b,
Acvr1c, Acvr2a, Acvr2b, Acvrl1, Acy1, Acy3, Acyp1, Ada, Adad1, Adad2, Adam10, Adam11, Adam12, Adam15, Adam17, Adam18, Adam19, Adam1a, Adam2, Adam21, Adam22, Adam23, Adam24, Adam3, Adam32,
Adam33, Adam34, Adam5, Adam8, Adam9, Adamts1, Adamts10, Adamts12, Adamts13, Adamts14, Adamts15, Adamts16, Adamts17, Adamts18, Adamts19, Adamts2, Adamts20, Adamts3, Adamts4, Adamts5, Adamts6, Adamts7, Adamts8, Adamts9, Adamtsl1,
Adamtsl2, Adamtsl3, Adamtsl4, Adamtsl5, Adap1, Adap2, Adar, Adarb1, Adarb2, Adat1, Adat2, Adat3, Adck1, Adck2, Adck5, Adcy1, Adcy10, Adcy3, Adcy6, Adcy7, Adcy8, Adcy9, Adcyap1, Adcyap1r1, Add1,
Add2, Add3, Adgb, Adgra1, Adgra2, Adgra3, Adgrb1, Adgrb2, Adgrb3, Adgre1, Adgre4, Adgre5, Adgrf2, Adgrf3, Adgrf5, Adgrg1, Adgrg2, Adgrg3, Adgrg5, Adgrg6, Adgrg7, Adgrl1, Adgrl2, Adgrl3, Adgrl4,
Adgrv1, Adh1, Adh4, Adh5, Adh6a, Adh7, Adhfe1, Adi1, Adipor1, Adipor2, Adk, Adm, Adm2, Adnp, Adnp2, Ado, Adora1, Adora2a, Adora2b, Adora3, Adpgk, Adprh, Adprhl1, Adprm, Adprs,
Adra1a, Adra1b, Adra1d, Adra2b, Adrb1, Adrb2, Adrb3, Adrm1, Adsl, Adss1, Adss2, Adtrp, Aebp1, Aebp2, Aen, Afap1, Afap1l1, Afap1l2, Afdn, Aff1, Aff2, Aff4, Afg1l, Afg2a, Afg3l1,
Afg3l2, Afm, Afmid, Afp, Aftph, Aga, Agap1, Agap2, Agap3, Agbl1, Agbl2, Agbl3, Agbl4, Agbl5, Ager, Agfg1, Agfg2, Aggf1, Agk, Agl, Agmat, Agmo, Ago1, Ago2, Ago3,
Ago4, Agpat1, Agpat2, Agpat3, Agpat4, Agpat5, Agps, Agrn, Agrp, Agt, Agtpbp1, Agtr1a, Agtrap, Agxt, Agxt2, Ahctf1, Ahcy, Ahcyl1, Ahcyl2, Ahdc1, Ahi1, Ahnak, Ahnak2, Ahrr, Ahsa1,
Ahsa2, Ahsg, AI182371, AI854703, AI987944, Aicda, Aida, Aif1, Aif1l, Aifm1, Aifm2, Aifm3, Aig1, Aim2, Aimp1, Aimp2, Aip, Aipl1, Aire, Airim, Ajm1, Ajuba, Ak1, AK157302, Ak2,
Ak3, Ak4, Ak5, Ak6, Ak7, Ak8, Ak9, Akain1, Akap1, Akap10, Akap11, Akap12, Akap13, Akap17b, Akap4, Akap5, Akap6, Akap7, Akap8, Akap8l, Akap9, Akip1, Akirin1, Akirin2, Akna,
Aknad1, Akr1a1, Akr1b1, Akr1b10, Akr1b7, Akr1b8, Akr1c12, Akr1c13, Akr1c14, Akr1c18, Akr1c19, Akr1c6, Akr1d1, Akr1e1, Akr7a5, Akt1, Akt1s1, Akt2, Akt3, Aktip, Alad, Alas1, Alas2, Alb, Albfm1,
Alcam, Aldh16a1, Aldh18a1, Aldh1a1, Aldh1a2, Aldh1a3, Aldh1a7, Aldh1b1, Aldh1l1, Aldh1l2, Aldh2, Aldh3a1, Aldh3a2, Aldh3b1, Aldh3b2, Aldh3b3, Aldh4a1, Aldh5a1, Aldh6a1, Aldh7a1, Aldh8a1, Aldh9a1, Aldoa, Aldoart2, Aldob,
Aldoc, Alg1, Alg10, Alg11, Alg12, Alg13, Alg14, Alg2, Alg3, Alg5, Alg6, Alg8, Alg9, Alkal1, Alkal2, Alkbh1, Alkbh2, Alkbh3, Alkbh4, Alkbh5, Alkbh6, Alkbh7, Alkbh8, Alms1, Alox12,
Alox12e, Alox15, Alox5, Alox5ap, Alox8, Aloxe3, Alpk1, Alpk3, Alpl, Alppl2, Als2, Als2cl, Alx4, Alyref, Alyref2, Alyreffm1, Amacr, Ambp, Ambra1, Amd1, Amdhd1, Amdhd2, Amer1, Amer2, Amer3,
Amfr, Amh, Amhr2, Amigo1, Amigo2, Amigo3, Ammecr1, Ammecr1l, Amn, Amn1, Amot, Amotl1, Amotl2, Ampd1, Ampd2, Ampd3, Amph, Amt, Amy1, Amz1, Amz2, Anapc1, Anapc10, Anapc11, Anapc13,
Anapc15, Anapc16, Anapc2, Anapc4, Anapc5, Anapc7, Ang, Ang2, Angel1, Angel2, Angpt1, Angpt2, Angptl1, Angptl2, Angptl3, Angptl4, Angptl7, Angptl8, Ank, Ank1, Ank2, Ank3, Ankar, Ankdd1b, Ankef1,
Ankfn1, Ankfy1, Ankhd1, Ankib1, Ankk1, Ankle1, Ankle2, Ankmy1, Ankmy2, Ankra2, Ankrd1, Ankrd10, Ankrd11, Ankrd12, Ankrd13a, Ankrd13b, Ankrd13c, Ankrd13d, Ankrd16, Ankrd17, Ankrd2, Ankrd22, Ankrd23, Ankrd24, Ankrd26,
Ankrd27, Ankrd28, Ankrd29, Ankrd33b, Ankrd34a, Ankrd34b, Ankrd35, Ankrd37, Ankrd39, Ankrd40, Ankrd40cl, Ankrd42, Ankrd44, Ankrd45, Ankrd46, Ankrd48, Ankrd49, Ankrd50, Ankrd52, Ankrd53, Ankrd54, Ankrd55, Ankrd6, Ankrd60, Ankrd63,
Ankrd65, Ankrd9, Anks1, Anks1b, Anks3, Anks4b, Anks6, Ankzf1, Anln, Ano1, Ano10, Ano2, Ano3, Ano4, Ano5, Ano6, Ano7, Ano8, Anp32a, Anp32b, Anp32e, Anpep, Antkmt, Antxr1, Antxr2,
Anxa1, Anxa11, Anxa2, Anxa3, Anxa4, Anxa5, Anxa6, Anxa7, Aoah, Aoc1, Aoc1l1, Aoc1l3, Aoc2, Aoc3, Aopep, Aox1, Aox2, Aox3, Aox4, Ap1ar, Ap1b1, Ap1g1, Ap1g2, Ap1m1, Ap1s1,
Ap1s2, Ap1s3, Ap2a1, Ap2a2, Ap2b1, Ap2m1, Ap2s1, Ap3b1, Ap3b2, Ap3d1, Ap3m1, Ap3m2, Ap3s1, Ap3s2, Ap4b1, Ap4e1, Ap4m1, Ap4s1, Ap5b1, Ap5m1, Ap5s1, Ap5z1, Apaf1, Apba1, Apba2,
Apba3, Apbb1, Apbb1ip, Apbb2, Apbb3, Apc, Apc2, Apcdd1, Apcs, Apeh, Apela, Apex1, Apex2, Aph1a, Aph1b, Aph1c, Api5, Apip, Aplf, Apln, Aplp1, Aplp2, Apmap, Apoa1, Apoa2,
Apoa4, Apoa5, Apob, Apobec1, Apobec2, Apobec3, Apobec4, Apobr, Apoc1, Apoc2, Apoc3, Apoc4, Apod, Apoe, Apof, Apoh, Apol10b, Apol6, Apol7a, Apol7e, Apol8, Apold1, Apom, Apon, Apoo,
Apool, App, Appbp2, Appl1, Appl2, Aprt, Aptx, Aqp1, Aqp11, Aqp3, Aqp4, Aqp5, Aqp6, Aqp7, Aqp8, Aqp9, Aqr, Araf, Arap1, Arap2, Arb2a, Arc, Arcn1, Areg, Arel1,
Arf1, Arf2, Arf3, Arf4, Arf5, Arf6, Arfgap1, Arfgap2, Arfgap3, Arfgef1, Arfgef2, Arfgef3, Arfip1, Arfip2, Arfrp1, Arg1, Arg2, Arglu1, Arhgap1, Arhgap10, Arhgap11a, Arhgap12, Arhgap15, Arhgap17, Arhgap18,
Arhgap19, Arhgap20, Arhgap21, Arhgap22, Arhgap23, Arhgap24, Arhgap25, Arhgap26, Arhgap27, Arhgap28, Arhgap29, Arhgap30, Arhgap31, Arhgap32, Arhgap33, Arhgap35, Arhgap36, Arhgap39, Arhgap4, Arhgap40, Arhgap42, Arhgap44, Arhgap45, Arhgap6, Arhgap8,
Arhgap9, Arhgdia, Arhgdib, Arhgdig, Arhgef1, Arhgef10, Arhgef10l, Arhgef11, Arhgef12, Arhgef15, Arhgef16, Arhgef17, Arhgef18, Arhgef19, Arhgef2, Arhgef25, Arhgef26, Arhgef28, Arhgef3, Arhgef33, Arhgef37, Arhgef38, Arhgef39, Arhgef4, Arhgef40,
Arhgef5, Arhgef6, Arhgef7, Arhgef9, Arid1a, Arid1b, Arid2, Arid3a, Arid3b, Arid3c, Arid4a, Arid4b, Arid5a, Arid5b, Arih1, Arih2, Ark2c, Ark2n, Arl1, Arl10, Arl11, Arl13b, Arl14, Arl14ep, Arl15,
Arl16, Arl2, Arl2bp, Arl3, Arl4a, Arl4c, Arl4d, Arl5a, Arl5b, Arl5c, Arl6, Arl6ip1, Arl6ip4, Arl6ip5, Arl6ip6, Arl8a, Arl8b, Armc1, Armc10, Armc12, Armc2, Armc3, Armc5, Armc6, Armc7,
Armc8, Armc9, Armcx1, Armcx2, Armcx3, Armcx4, Armcx5, Armh1, Armh3, Armh4, Arnt, Arnt2, Arpc1a, Arpc1b, Arpc2, Arpc3, Arpc4, Arpc5, Arpc5l, Arpin, Arpp19, Arpp21, Arrb1, Arrb2, Arrdc1,
Arrdc2, Arrdc3, Arrdc4, Arsa, Arsb, Arsg, Arsi, Arsj, Arsk, Art1, Art2b, Art3, Art4, Art5, Artn, Arv1, Arvcf, Arx, Arxes1, Arxes2, As3mt, Asah1, Asah2, Asap1, Asap2,
Asap3, Asb1, Asb10, Asb11, Asb12, Asb13, Asb14, Asb15, Asb16, Asb2, Asb3, Asb4, Asb6, Asb7, Asb8, Ascc1, Ascc2, Ascc3, Ascl2, Ascl4, Ascl5, Asf1a, Asf1b, Asgr1, Asgr2,
Ash1l, Ash2l, Asic1, Asic2, Asic3, Asic4, Asic5, Asl, Asmt, Asns, Asnsd1, Aspa, Aspdh, Asph, Asphd1, Asphd2, Aspm, Aspn, Asprv1, Aspscr1, Asrgl1, Ass1, Aste1, Astl, Astn1,
Astn2, Asxl1, Asxl2, Asxl3, Atad1, Atad2, Atad2b, Atad3a, Atad5, Atat1, Atcay, Ate1, Atf1, Atf2, Atf3, Atf4, Atf5, Atf6, Atf6b, Atf7, Atf7ip, Atf7ip2, Atg10, Atg101, Atg12,
Atg13, Atg14, Atg16l1, Atg16l2, Atg2a, Atg2b, Atg3, Atg4a, Atg4a-ps, Atg4b, Atg4c, Atg4d, Atg5, Atg7, Atg9a, Atg9b, Atic, Atl1, Atl2, Atl3, Atm, Atmin, Atn1, Atoh1, Atoh7,
Atoh8, Atosa, Atosb, Atox1, Atp10b, Atp10d, Atp11a, Atp11b, Atp11c, Atp12a, Atp13a1, Atp13a2, Atp13a3, Atp13a4, Atp1a1, Atp1a2, Atp1a3, Atp1a4, Atp1b1, Atp1b2, Atp1b3, Atp23, Atp2a1, Atp2a2, Atp2a3,
Atp2b1, Atp2b2, Atp2b4, Atp2c1, Atp2c2, Atp4a, Atp5f1a, Atp5f1b, Atp5f1c, Atp5f1d, Atp5f1e, Atp5if1, Atp5mc1, Atp5mc2, Atp5mc3, Atp5me, Atp5mf, Atp5mg, Atp5mj, Atp5mk, Atp5pb, Atp5pd, Atp5pf, Atp5po, Atp6ap1,
Atp6ap1l, Atp6ap2, Atp6v0a1, Atp6v0a2, Atp6v0a4, Atp6v0b, Atp6v0c, Atp6v0d1, Atp6v0d2, Atp6v0e, Atp6v0e2, Atp6v1a, Atp6v1b2, Atp6v1c1, Atp6v1c2, Atp6v1d, Atp6v1e1, Atp6v1e2, Atp6v1f, Atp6v1g1, Atp6v1g2, Atp6v1h, Atp7a, Atp7b, Atp8a1,
Atp8a2, Atp8b1, Atp8b2, Atp8b3, Atp8b4, Atp8b5, Atp9a, Atp9b, Atpaf1, Atpaf2, Atpsckmt, Atr, Atraid, Atrip, Atrn, Atrnl1, Atrx, Atxn1, Atxn10, Atxn1l, Atxn2, Atxn2l, Atxn3, Atxn7, Atxn7l1,
Atxn7l2, Atxn7l3, Atxn7l3b, AU015836, AU040320, AU041133, Auh, Aunip, Aup1, Aurka, Aurkaip1, Aurkb, Aurkc, Auts2, Aven, Avil, Avl9, Avpi1, Avpr1a, Avpr1b, AW146154, AW551984, AW554918, Awat1, Awat2,
Axdnd1, Axin1, Axin2, Axl, AY074887, AY358078, Aym1, Azgp1, Azi2, Azin1, Azin2, B230104I21Rik, B230217C12Rik, B230307C23Rik, B2m, B3galnt1, B3galnt2, B3galt1, B3galt2, B3galt4, B3galt5, B3galt6, B3gat1, B3gat3, B3glct,
B3gnt2, B3gnt3, B3gnt5, B3gnt7, B3gnt8, B3gnt9, B430218F22Rik, B430305J03Rik, B4galnt1, B4galnt2, B4galnt3, B4galnt4, B4galt1, B4galt2, B4galt3, B4galt4, B4galt5, B4galt6, B4galt7, B4gat1, B630019K06Rik, B930094E09Rik, B9d1, B9d2, Baalc,
Baat, Babam1, Babam2, Bacc1, Bace1, Bach1, Bach2, Bad, Bag1, Bag2, Bag3, Bag4, Bag5, Bag6, Bahcc1, Bahd1, Baiap2, Baiap2l1, Baiap2l2, Baiap3, Bak1, Bambi, Banf1, Banf2, Bank1,
Banp, Bap1, Bard1, Barhl1, Barhl2, Basp1, Batf, Batf2, Batf3, Bax, Baz1a, Baz1b, Baz2a, Baz2b, BB014433, Bbc3, Bbip1, Bbof1, Bbox1, Bbs1, Bbs10, Bbs12, Bbs2, Bbs4, Bbs5,
Bbs7, Bbs9, Bbx, BC016579, BC024139, BC024978, BC025920, BC029722, BC034090, BC035044, BC035947, BC048507, BC049762, BC053393, BC106179, BC147527, Bcam, Bcan, Bcap29, Bcap31, Bcar1, Bcar3, Bcas1, Bcas2, Bcas3,
Bcat1, Bcat2, Bccip, Bcdin3d, Bche, Bckdha, Bckdhb, Bckdk, Bcl10, Bcl11a, Bcl11b, Bcl2, Bcl2a1a, Bcl2a1d, Bcl2l1, Bcl2l11, Bcl2l12, Bcl2l13, Bcl2l14, Bcl2l15, Bcl2l2, Bcl3, Bcl6, Bcl6b, Bcl7a,
Bcl7b, Bcl7c, Bcl9, Bcl9l, Bclaf1, Bclaf3, Bco1, Bco2, Bcor, Bcorl1, Bcr, Bcs1l, Bdh1, Bdh2, Bdkrb1, Bdkrb2, Bdnf, Bdp1, Bean1, Becn1, Begain, Bend3, Bend4, Bend5, Bend6,
Bend7, Best1, Bet1, Bet1l, Bex2, Bex3, Bex4, Bfar, Bfsp1, Bfsp2, Bglap3, Bgn, Bhlha15, Bhlhb9, Bhlhe22, Bhlhe40, Bhlhe41, Bhmt, Bhmt2, Bicc1, Bicd1, Bicd2, Bicdl1, Bicdl2, Bicra,
Bicral, Bid, Bik, Bin1, Bin2, Bin3, Birc2, Birc3, Birc5, Birc6, Birc7, Bivm, Blcap, Blk, Blm, Blmh, Blnk, Bloc1s1, Bloc1s2, Bloc1s3, Bloc1s4, Bloc1s5, Bloc1s6, Bltp1, Bltp3a,
Bltp3b, Blvra, Blvrb, Blzf1, Bmal1, Bmal2, Bmerb1, Bmf, Bmi1, Bmp1, Bmp15, Bmp2, Bmp2k, Bmp4, Bmp6, Bmp7, Bmp8a, Bmp8b, Bmper, Bmpr1a, Bmpr1b, Bmpr2, Bms1, Bmyc, Bnc1,
Bnc2, Bnip1, Bnip2, Bnip3, Bnip3l, Bnip5, Bnipl, Boc, Bod1, Bod1l, Bok, Bola1, Bola2, Bola3, Boll, Bop1, Bora, Borcs5, Borcs6, Borcs7, Borcs8, Bpgm, Bphl, Bpi, Bpifa1,
Bpifa2, Bpifa3, Bpifb1, Bpifb3, Bpifb4, Bpifb5, Bpnt1, Bpnt2, Bptf, Braf, Brap, Brat1, Brca1, Brca2, Brcc3, Brd1, Brd10, Brd2, Brd3, Brd4, Brd7, Brd8, Brd9, Brdt, Brf1,
Brf2, Bri3, Bri3bp, Bricd5, Brinp1, Brinp2, Brinp3, Brip1, Brix1, Brk1, Brme1, Brms1, Brms1l, Brox, Brpf1, Brpf3, Brsk1, Brsk2, Brwd1, Brwd3, Bscl2, Bsdc1, Bsg, Bsn, Bsnd,
Bspry, Bst1, Bst2, Bsx, Btaf1, Btbd1, Btbd10, Btbd16, Btbd17, Btbd18, Btbd19, Btbd2, Btbd3, Btbd6, Btbd7, Btbd8, Btbd9, Btc, Btd, Btf3, Btf3l4, Btg1, Btg2, Btg3, Btk,
Btla, Btn1a1, Btn2a2, Btnl1, Btnl10, Btnl6, Btnl9, Btrc, Bub1, Bub1b, Bub3, Bud13, Bud23, Bud31, Bysl, Bzw1, Bzw2, C130032M10Rik, C130050O18Rik, C1d, C1galt1, C1galt1c1, C1qa, C1qb, C1qbp,
C1qc, C1ql1, C1ql2, C1ql3, C1ql4, C1qtnf1, C1qtnf12, C1qtnf2, C1qtnf5, C1qtnf6, C1qtnf9, C1ra, C1rb, C1rl, C1s1, C2, C2cd2, C2cd2l, C2cd3, C2cd4a, C2cd4c, C2cd5, C3, C3ar1, C4b,
C4bp, C5ar2, C6, C730034F03Rik, C8a, C8b, C8g, C9, Ca1, Ca11, Ca12, Ca13, Ca14, Ca15, Ca2, Ca3, Ca4, Ca5a, Ca5b, Ca6, Ca7, Ca8, Ca9, Caap1, Cab39,
Cab39l, Cabcoco1, Cabin1, Cables1, Cables2, Cabp1, Cabp2, Cabp4, Cabp5, Cabp7, Cabs1, Cabyr, Cacfd1, Cachd1, Cacna1a, Cacna1b, Cacna1c, Cacna1d, Cacna1e, Cacna1f, Cacna1g, Cacna1h, Cacna1i, Cacna1s, Cacna2d1,
Cacna2d2, Cacna2d3, Cacna2d4, Cacnb1, Cacnb2, Cacnb3, Cacnb4, Cacng1, Cacng2, Cacng3, Cacng4, Cacng5, Cacng7, Cacng8, Cactin, Cacul1, Cacybp, Cad, Cadm1, Cadm2, Cadm3, Cadm4, Cadps, Cadps2, Cage1,
Calb1, Calb2, Calcb, Calcoco1, Calcr, Calcrl, Cald1, Calhm2, Calhm5, Calhm6, Calm1, Calm2, Calm3, Calm4, Calml3, Calml4, Caln1, Calr, Calr3, Calr4, Calu, Caly, Camk1, Camk1d, Camk2a,
Camk2b, Camk2d, Camk2g, Camk2n1, Camk2n2, Camk4, Camkk1, Camkk2, Camkmt, Camkv, Caml, Camp, Camsap1, Camsap2, Camsap3, Camta1, Camta2, Cand1, Cand2, Cant1, Canx, Cap1, Cap2, Capn1, Capn10,
Capn12, Capn13, Capn15, Capn2, Capn3, Capn5, Capn6, Capn7, Capn8, Capn9, Capns1, Caprin1, Caprin2, Caps2, Capsl, Capstert, Capza1, Capza2, Capzb, Card10, Card11, Card14, Card19, Card6, Card9,
Carf, Carhsp1, Carinh, Carm1, Carmil1, Carmil3, Carnmt1, Carns1, Cars1, Cars2, Cartpt, Casc3, Casd1, Cask, Caskin1, Caskin2, Casp1, Casp12, Casp16, Casp2, Casp3, Casp4, Casp6, Casp7, Casp8,
Casp8ap2, Casp9, Casq1, Casq2, Casr, Cass4, Cast, Castor1, Castor2, Casz1, Cat, Catip, Catsper2, Catsper4, Catsperd, Catspere2, Catsperg1, Catsperg2, Catsperz, Cav1, Cav2, Cav3, Cavin1, Cavin2, Cavin3,
Cavin4, Cbarp, Cbfa2t2, Cbfa2t3, Cbfb, Cbl, Cblb, Cblc, Cbll1, Cbln1, Cbln2, Cbln3, Cbr1, Cbr2, Cbr3, Cbr4, Cbs, Cbx1, Cbx2, Cbx4, Cbx5, Cbx6, Cbx7, Cbx8, Cby1,
Cby3, Cc2d1a, Cc2d1b, Cc2d2a, Ccar1, Ccar2, Ccbe1, Ccdc102a, Ccdc106, Ccdc107, Ccdc112, Ccdc116, Ccdc117, Ccdc12, Ccdc120, Ccdc121, Ccdc121rt2, Ccdc122, Ccdc124, Ccdc125, Ccdc126, Ccdc127, Ccdc13, Ccdc134, Ccdc136,
Ccdc137, Ccdc138, Ccdc14, Ccdc141, Ccdc146, Ccdc148, Ccdc149, Ccdc15, Ccdc150, Ccdc154, Ccdc157, Ccdc158, Ccdc159, Ccdc160, Ccdc162, Ccdc163, Ccdc167, Ccdc169, Ccdc17, Ccdc170, Ccdc171, Ccdc174, Ccdc177, Ccdc179, Ccdc18,
Ccdc180, Ccdc181, Ccdc182, Ccdc183, Ccdc184, Ccdc186, Ccdc188, Ccdc190, Ccdc191, Ccdc192, Ccdc200, Ccdc22, Ccdc24, Ccdc25, Ccdc28a, Ccdc28b, Ccdc3, Ccdc30, Ccdc32, Ccdc33, Ccdc34, Ccdc38, Ccdc39, Ccdc40, Ccdc42,
Ccdc43, Ccdc47, Ccdc50, Ccdc51, Ccdc57, Ccdc59, Ccdc6, Ccdc60, Ccdc61, Ccdc62, Ccdc63, Ccdc66, Ccdc68, Ccdc69, Ccdc71, Ccdc71l, Ccdc73, Ccdc74a, Ccdc77, Ccdc78, Ccdc7a, Ccdc8, Ccdc80, Ccdc81, Ccdc82,
Ccdc83, Ccdc85a, Ccdc85b, Ccdc85c, Ccdc86, Ccdc87, Ccdc88a, Ccdc88b, Ccdc88c, Ccdc89, Ccdc9, Ccdc90b, Ccdc91, Ccdc92, Ccdc92b, Ccdc93, Ccdc97, Ccdc9b, Ccer2, Cchcr1, Ccin, Cck, Ccl1, Ccl12, Ccl2,
Ccl20, Ccl25, Ccl27a, Ccl28, Ccl3, Ccl4, Ccl5, Ccl7, Ccl9, Ccm2, Ccn1, Ccn2, Ccn3, Ccn4, Ccn5, Ccna1, Ccna2, Ccnb1, Ccnb1ip1, Ccnb2, Ccnc, Ccnd1, Ccnd2, Ccnd3, Ccndbp1,
Ccne1, Ccne2, Ccnf, Ccng1, Ccng2, Ccnh, Ccni, Ccnj, Ccnjl, Ccnk, Ccnl1, Ccnl2, Ccno, Ccnq, Ccnt1, Ccnt2, Ccny, Ccnyl1, Ccp110, Ccpg1, Ccr10, Ccr1l1, Ccr2, Ccr4, Ccr5,
Ccr6, Ccr7, Ccr8, Ccr9, Ccrl2, Ccs, Ccsap, Ccser1, Ccser2, Cct2, Cct3, Cct4, Cct5, Cct6b, Cct7, Cct8, Ccz1, Cd101, Cd109, Cd14, Cd151, Cd160, Cd164, Cd164l2, Cd180,
Cd19, Cd1d1, Cd1d2, Cd2, Cd200l1, Cd200r1, Cd200r3, Cd200r4, Cd209b, Cd209e, Cd209g, Cd22, Cd244a, Cd247, Cd248, Cd24a, Cd27, Cd274, Cd276, Cd28, Cd2ap, Cd2bp2, Cd300a, Cd300c, Cd300c2,
Cd300e, Cd300lb, Cd300ld, Cd300ld3, Cd300lf, Cd300lg, Cd302, Cd320, Cd33, Cd36, Cd37, Cd38, Cd3d, Cd3e, Cd3g, Cd4, Cd40, Cd44, Cd46, Cd47, Cd48, Cd5, Cd52, Cd53, Cd55,
Cd55b, Cd59a, Cd59b, Cd6, Cd63, Cd68, Cd69, Cd7, Cd72, Cd74, Cd79a, Cd79b, Cd80, Cd81, Cd82, Cd83, Cd84, Cd86, Cd8a, Cd8b1, Cd9, Cd93, Cd96, Cd99l2, Cda,
Cdadc1, Cdan1, Cdc123, Cdc14a, Cdc14b, Cdc16, Cdc20, Cdc20b, Cdc23, Cdc25a, Cdc25b, Cdc25c, Cdc26, Cdc27, Cdc34, Cdc34b, Cdc37, Cdc37l1, Cdc40, Cdc42, Cdc42bpa, Cdc42bpb, Cdc42bpg, Cdc42ep1, Cdc42ep2,
Cdc42ep3, Cdc42ep4, Cdc42ep5, Cdc42se1, Cdc42se2, Cdc45, Cdc50a, Cdc50b, Cdc5l, Cdc6, Cdc7, Cdc73, Cdca2, Cdca3, Cdca4, Cdca5, Cdca7, Cdca7l, Cdca8, Cdcp1, Cdcp2, Cdh1, Cdh10, Cdh11, Cdh12,
Cdh13, Cdh15, Cdh16, Cdh17, Cdh18, Cdh2, Cdh22, Cdh23, Cdh24, Cdh26, Cdh3, Cdh4, Cdh6, Cdh7, Cdh8, Cdhr1, Cdhr18, Cdhr2, Cdhr3, Cdhr4, Cdhr5, Cdin1, Cdip1, Cdipt, Cdiptos,
Cdk1, Cdk10, Cdk11b, Cdk12, Cdk13, Cdk14, Cdk15, Cdk16, Cdk17, Cdk18, Cdk19, Cdk2, Cdk20, Cdk2ap1, Cdk2ap2, Cdk4, Cdk5, Cdk5r1, Cdk5r2, Cdk5rap1, Cdk5rap2, Cdk5rap3, Cdk6, Cdk7, Cdk8,
Cdk9, Cdkal1, Cdkl1, Cdkl2, Cdkl3, Cdkl4, Cdkl5, Cdkn1a, Cdkn1b, Cdkn1c, Cdkn2a, Cdkn2aip, Cdkn2b, Cdkn2c, Cdkn2d, Cdkn3, Cdnf, Cdo1, Cdon, Cdpf1, Cdr2, Cdr2l, Cdrt4, Cds1, Cds2,
Cdsn, Cdt1, Cdv3, Cdx1, Cdyl, Cdyl2, Ceacam1, Ceacam2, Ceacam20, Ceacam9, Cebpa, Cebpb, Cebpd, Cebpe, Cebpg, Cebpz, Cebpzos, Cecr2, Cel, Cela1, Cela2a, Cela3b, Celf1, Celf2, Celf3,
Celf4, Celf5, Celf6, Celsr1, Celsr2, Celsr3, Cemip, Cemip2, Cenatac, Cend1, Cenpa, Cenpb, Cenpc1, Cenpe, Cenpf, Cenph, Cenpi, Cenpk, Cenpl, Cenpm, Cenpn, Cenpo, Cenpp, Cenpq, Cenps,
Cenpt, Cenpu, Cenpv, Cenpw, Cenpx, Cep104, Cep112, Cep120, Cep126, Cep128, Cep131, Cep135, Cep152, Cep162, Cep164, Cep170, Cep170b, Cep19, Cep192, Cep20, Cep250, Cep290, Cep295, Cep295nl, Cep350,
Cep41, Cep43, Cep44, Cep55, Cep57, Cep57l1, Cep63, Cep68, Cep70, Cep72, Cep76, Cep78, Cep83, Cep85, Cep85l, Cep89, Cep95, Cep97, Cept1, Cer1, Cercam, Cerk, Cerkl, Cers1, Cers2,
Cers4, Cers5, Cers6, Cert1, Ces1a, Ces1b, Ces1c, Ces1d, Ces1e, Ces1f, Ces1g, Ces2a, Ces2b, Ces2c, Ces2e, Ces2g, Ces2h, Ces3a, Ces3b, Cetn2, Cetn3, Cetn4, Cfap100, Cfap119, Cfap126,
Cfap144, Cfap157, Cfap161, Cfap184, Cfap20, Cfap206, Cfap20dc, Cfap210, Cfap221, Cfap251, Cfap263, Cfap298, Cfap299, Cfap300, Cfap36, Cfap410, Cfap44, Cfap45, Cfap46, Cfap47, Cfap52, Cfap53, Cfap54, Cfap57, Cfap58,
Cfap61, Cfap65, Cfap69, Cfap70, Cfap73, Cfap74, Cfap77, Cfap91, Cfap97, Cfap97d1, Cfb, Cfdp1, Cfh, Cfhr1, Cfhr2, Cfhr4, Cfi, Cfl1, Cfl2, Cflar, Cfp, Cftr, Cgas, Cggbp1, Cgn,
Cgnl1, Cgref1, Cgrrf1, Chac1, Chac2, Chad, Chadl, Chaf1a, Chaf1b, Champ1, Chat, Chchd1, Chchd10, Chchd2, Chchd2l2, Chchd3, Chchd4, Chchd5, Chchd6, Chchd7, Chd1, Chd1l, Chd2, Chd3, Chd4,
Chd5, Chd6, Chd7, Chd8, Chd9, Chdh, Chek1, Chek2, Cherp, Chfr, Chga, Chi3l1, Chic1, Chic2, Chid1, Chil3, Chil4, Chil5, Chit1, Chka, Chkb, Chm, Chmp1a, Chmp1b2, Chmp2a,
Chmp2b, Chmp3, Chmp4b, Chmp4c, Chmp5, Chmp6, Chmp7, Chn1, Chn2, Chodl, Chordc1, Chp1, Chpf, Chpf2, Chpt1, Chrac1, Chrd, Chrdl1, Chrdl2, Chrm3, Chrm4, Chrm5, Chrna1, Chrna10, Chrna2,
Chrna3, Chrna4, Chrna6, Chrna7, Chrna9, Chrnb1, Chrnb2, Chrnb4, Chrne, Chrng, Chst10, Chst11, Chst12, Chst13, Chst14, Chst15, Chst2, Chst3, Chst7, Chst8, Chst9, Chsy1, Chsy3, Chtf18, Chtf8,
Chtop, Chuk, Churc1, Ciao1, Ciao2a, Ciao2b, Ciao3, Ciapin1, Ciart, Cib1, Cib2, Cib3, Cib4, Cibar1, Cibar2, Cic, Cidea, Cideb, Cidec, Ciita, Cilk1, Cilp, Cilp2, Cimap1b, Cimap1c,
Cimap2, Cimap3, Cimip2a, Cimip2b, Cimip3, Cimip4, Cimip5, Cinp, Cip2a, Cipc, Cirbp, Cirsr, Cisd1, Cisd2, Cisd3, Cish, Cit, Cited1, Cited2, Cited4, Ciz1, Ckap2, Ckap2l, Ckap4, Ckap5,
Ckb, Cklf, Ckm, Ckmt1, Cks1b, Cks1brt, Cks2, Clasp1, Clasp2, Clasrp, Clba1, Clca3a1, Clca3a2, Clca4b, Clcc1, Clcf1, Clcn1, Clcn2, Clcn3, Clcn4, Clcn5, Clcn6, Clcn7, Clcnkb, Cldn1,
Cldn10, Cldn11, Cldn12, Cldn13, Cldn14, Cldn15, Cldn18, Cldn19, Cldn2, Cldn23, Cldn3, Cldn34a, Cldn34c1, Cldn4, Cldn5, Cldn7, Cldn8, Cldn9, Cldnd1, Clec10a, Clec11a, Clec12a, Clec14a, Clec16a, Clec18a,
Clec1a, Clec1b, Clec2d, Clec2e, Clec2g, Clec2h, Clec2i, Clec2l, Clec2m, Clec4a1, Clec4a2, Clec4a3, Clec4d, Clec4e, Clec4g, Clec5a, Clgn, Clhc1, Clic1, Clic3, Clic4, Clic5, Clint1, Clip1, Clip2,
Clip3, Clip4, Clk1, Clk2, Clk3, Clk4, Clmp, Cln3, Cln5, Cln6, Cln8, Clnk, Clns1a, Clock, Clp1, Clpb, Clpp, Clps, Clpsl2, Clptm1, Clptm1l, Clpx, Clrn1, Clrn3, Clspn,
Clstn1, Clstn2, Clstn3, Clta, Cltb, Cltc, Cltrn, Clu, Cluh, Clvs1, Clvs2, Clxn, Clybl, Cma1, Cma2, Cmah, Cmas, Cmbl, Cmc1, Cmc2, Cmc4, Cmip, Cmklr1, Cmklr2, Cmpk1,
Cmpk2, Cmss1, Cmtm1, Cmtm3, Cmtm4, Cmtm6, Cmtm7, Cmtm8, Cmtr1, Cmtr2, Cmya5, Cnbd2, Cnbp, Cndp2, Cnep1r1, Cnfn, Cngb1, Cnih1, Cnih2, Cnih3, Cnih4, Cnksr1, Cnksr2, Cnksr3, Cnmd,
Cnn1, Cnn2, Cnn3, Cnnm1, Cnnm2, Cnnm3, Cnnm4, Cnot1, Cnot10, Cnot11, Cnot12, Cnot2, Cnot3, Cnot4, Cnot6, Cnot6l, Cnot7, Cnot8, Cnot9, Cnp, Cnppd1, Cnpy1, Cnpy2, Cnpy3, Cnpy4,
Cnr1, Cnr2, Cnrip1, Cnst, Cntd1, Cntfr, Cntln, Cntn2, Cntn4, Cntn5, Cntnap1, Cntnap2, Cntnap4, Cntnap5a, Cntnap5b, Cntrl, Cntrob, Coa3, Coa4, Coa5, Coa6, Coa7, Coa8, Coasy, Cobl,
Cobll1, Coch, Cog1, Cog2, Cog3, Cog4, Cog5, Cog6, Cog7, Cog8, Coil, Col10a1, Col11a1, Col11a2, Col12a1, Col14a1, Col15a1, Col16a1, Col17a1, Col18a1, Col19a1, Col1a1, Col1a2, Col20a1, Col23a1,
Col25a1, Col26a1, Col27a1, Col2a1, Col3a1, Col4a1, Col4a2, Col4a5, Col4a6, Col5a1, Col5a2, Col6a1, Col6a2, Col6a3, Col6a6, Col7a1, Col8a1, Col9a2, Col9a3, Colec12, Colgalt2, Colq, Commd1, Commd10, Commd1b,
Commd2, Commd3, Commd4, Commd5, Commd6, Commd7, Commd8, Commd9, Comp, Comt, Comtd1, Cop1, Copa, Copb1, Copb2, Cope, Copg1, Copg2, Coprs, Cops2, Cops3, Cops4, Cops5, Cops6, Cops7a,
Cops7b, Cops8, Cops9, Copz1, Copz2, Coq10a, Coq10b, Coq2, Coq3, Coq4, Coq5, Coq6, Coq7, Coq8a, Coq8b, Coq9, Corin, Coro1a, Coro1b, Coro1c, Coro2a, Coro2b, Coro6, Coro7, Cotl1,
Cox10, Cox11, Cox14, Cox15, Cox16, Cox17, Cox18, Cox19, Cox20, Cox4i1, Cox5a, Cox5b, Cox5b-ps, Cox6a1, Cox6a2, Cox6b1, Cox6b2, Cox6c, Cox7a1, Cox7a2, Cox7a2l, Cox7b, Cox7b2, Cox7c, Cox8a,
Coxfa4, Coxfa4l2, Coxfa4l3, Cp, Cpa1, Cpa2, Cpa4, Cpa6, Cpap, Cpb1, Cpb2, Cpd, Cpe, Cpeb1, Cpeb2, Cpeb3, Cpeb4, Cped1, Cplane1, Cplane2, Cplx1, Cplx3, Cpm, Cpn1, Cpn2,
Cpne1, Cpne2, Cpne3, Cpne4, Cpne5, Cpne6, Cpne7, Cpne8, Cpne9, Cpox, Cpped1, Cps1, Cpsf1, Cpsf2, Cpsf3, Cpsf4, Cpsf4l, Cpsf6, Cpsf7, Cpt1a, Cpt1b, Cpt1c, Cpt2, Cptp, Cpvl,
Cpxm1, Cpxm2, Cpz, Cr1l, Cr2, Crabp1, Crabp2, Cracd, Cracdl, Cracr2a, Cracr2b, Cradd, Cramp1, Crat, Crb1, Crb2, Crb3, Crbn, Crcp, Creb1, Creb3, Creb3l1, Creb3l2, Creb3l3, Creb3l4,
Creb5, Crebl2, Crebrf, Crebzf, Creg1, Creg2, Creld1, Creld2, Crem, Crhr1, Crhr2, Crim1, Crip1, Crip2, Crip3, Cript, Cripto, Crisp2, Crispld2, Crk, Crkl, Crlf1, Crlf2, Crlf3, Crls1,
Crmp1, Crnkl1, Crnn, Crocc, Crocc2, Crot, Crp, Crppa, Crtac1, Crtap, Crtc1, Crtc2, Crtc3, Crx, Crxos, Cry1, Cry2, Cryaa, Cryba1, Cryba2, Crybb1, Crybb2, Crybb3, Crybg1, Crybg2,
Crybg3, Crygb, Crygc, Crygn, Crygs, Cryl1, Cryz, Cryzl1, Cryzl2, Cs, Csad, Csdc2, Csde1, Cse1l, Csf1, Csf1r, Csf2ra, Csf2rb, Csf2rb2, Csf3r, Csgalnact1, Csgalnact2, Csk, Csmd2, Csmd3,
Csn1s1, Csn1s2a, Csn3, Csnk1a1, Csnk1d, Csnk1e, Csnk1g1, Csnk1g2, Csnk1g3, Csnk2a1, Csnk2a2, Csnk2a2ip, Csnk2b, Cspg4, Cspg4b, Cspg5, Cspp1, Csrnp1, Csrnp2, Csrnp3, Csrp1, Csrp2, Csrp3, Cst3, Cst5
